Organism: Drosophila melanogaster
Source: FlyEnrichr library GO Biological Process 2018
Set type: genes annotated to a Gene Ontology biological process

Genes (18):
Tbh, yellow-f, yellow-f2, yellow-c, yellow-e, yellow-g2, yellow-e2, yellow-h, yellow-d2, yellow-e3, yellow-g, CG5235, yellow-d, y, yellow-b, Trhn, olf413, yellow-k

Gene set: phenol-containing compound biosynthetic process (GO:0046189)
